Organism: Bos taurus
Source: Gene Ontology annotations
Aspect: biological process
Evidence codes: IBA biological aspect of ancestor; IEA electronic annotation; ISS sequence or structural similarity

Genes annotated directly (1):
- TCIM (transcriptional and immune response regulator): involved in, ISS; IBA; IEA

GO term: endothelial cell activation involved in immune response
A change in the morphology or behavior of an endothelial cell resulting from exposure to an activating factor such as a cellular or soluble ligand, leading to the initiation or perpetuation of an immune response.
Identifier: GO:0002264
Parent terms: is a cell activation involved in immune response; is a endothelial cell activation
